Curated Gene Ontology annotations of one organism
Evidence codes: IDA direct assay; ISS sequence or structural similarity

venom-mediated blood coagulation (biological process, GO:0044469)
- P83370 (Venom prothrombin activator hopsarin-D): involved in, IDA in interaction with taxon 9606 PMID:12403650

venom-mediated disruption of cell wall in another organism (biological process, GO:0044278)
- B5G6H3 (Stewaprin-a): involved in, ISS

metalloendopeptidase inhibitor activity (molecular function, GO:0008191)
- Q3HXY0 (Venom nerve growth factor 1): enables, ISS
- Q3HXX9 (Venom nerve growth factor 2): enables, ISS

serine-type endopeptidase activity (molecular function, GO:0004252)
- P83370: enables, IDA PMID:12403650

extracellular region (cellular component, GO:0005576)
- Q3HXY0: located in, ISS
- B5G6H3: located in, ISS
- P83370: located in, IDA PMID:12403650
- Q3HXX9: located in, ISS

Organism: Hoplocephalus stephensii
